Organism: Homo sapiens
Source: ChEA3 tissue library, retina
Content: genes co-expressed with the factor in samples of this tissue

Co-expressed genes (300):
RASL11A, WNT5A, PITX1, HOXB6, ABCC4, COL7A1, PLEKHF1, COLGALT1, CTD-2228K2.1, RHOG, C17orf67, PPARG, HOXA6, ERGIC1, CLMP, HRCT1, FOXL2, IL15RA, SVEP1, KDELR3, COL12A1, SSTR1, CIMAP1B, ATP1B3, ZBTB45P2,
HIC1, TBXA2R, FOXF2, TWIST1, LENG9, MYDGF, CBR1, EVA1B, CARD10, EYA4, DSEL, SAMD9, LRFN4, HOXB5, PRR25, PDF, PRPS2, CAVIN3, SEC24D, EPHB4, HMG20B, HOXA5, VMP1, RP11-145E5.5, RP11-354B3.1,
CYFIP1, HOXA7, TEKTIP1, RGS19, RP11-80H5.5, CDYL2, MID1IP1, NAA50, CD99, PTGS1, CEBPB, CAVIN1, PPAN, FAM114A1, SIPA1, PLEKHH3, ARRDC2, ISG15, TWSG1, GMDS, REXO2, WNT10B, SAC3D1, IFRD2, LAMP1,
LPAR1, ANXA2R, LGALS1, AGFG2, CTB-75G16.1, SIX4, UBA52P6, TNFSF9, ATAD3A, FXYD5, SOCS1, MRM1, ALPK2, GPATCH4, LMO7, PRRX2, ADAT3, MFSD12, IER5L, ESYT2, SLC43A3, STX10, EIF2AK4, PLIN3, FOXL1,
RP11-686D22.7, MGAT2, BAG2, RNASEH1, KRT8P47, HNRNPA1P33, FOXA1, ARSJ, GJD3, UPF3AP3, CREB3L1, MYC, RAB13, NR3C1, IKBKE, TWIST2, HSPB1, TLR6, NNMT, ASF1B, MRPL36, SMIM10, CALU, CD109, PACSIN3,
CTD-2583A14.10, DUSP9, MRPS34, ANGPT1, S100A3, KCNN4, CTTN, LRRC45, AC093616.4, PPP1R14B, S1PR2, COL5A2, SEC13, AHRR, GBP3, VEGFC, FAM120A, IL27RA, GLRX2, TRABD, C11orf24, ARPC5, CASP1, CDKN2C, LRRC59,
MRM3, CHAF1A, MYPN, GATA2, NTMT1, SNRPCP4, DYNC2I2, TPM4, TM4SF1, FAHD1, RAB8A, ATL3, SLC39A1, TWF2, RP11-686D22.3, ARPC1B, FHL3, OSBPL5, CCND3, CTD-2116N17.1, PRDX6, HOXB3, ICAM3, ITPRIPL2, HSD17B1P1,
SUCLG2, RP11-603B24.2, MAP7D3, SLC25A43, HOXB7, GNB1L, RP13-672B3.5, TOR4A, MRPS21P9, LY6E, KIF7, PPP2R1B, CHP1, HRH1, IKBIP, ASB9, CTU1, KLHL5, CCDC137, PON2, PPP1R9B, QPCTL, CDC6, IQGAP1, TAGLN2,
SYDE1, RARG, RP11-29H23.5, CPED1, HSD3B7, FCRLB, TPM2, CIMAP1C, CD44, PPP4C, SAPCD2P3, TMPRSS9, RP11-404P21.9, PELO, CPS1, ZNF703, MSN, NXPE2, TMEM238, TMEM165, PLCB3, CHAD, KAZALD1, WDR4, ZC3HAV1,
MSLN, PDLIM1, EMP3, NPY4R, PCYT1A, SMS, SRPX2, IRAK1, RP13-766D20.1, COPG1, ITGA2, SNAI2, EHD2, FOXF1, STK17B, ZDHHC7, HOXA3, LTBR, BDNF, ZNF598, VASP, LMNA, EPOP, TOB2P1, RNPEP,
PRRG2, EIF5A, TPBG, CUL4A, PKP3, HOXC6, TNFRSF11B, BNC2, MYL12A, SLC35A2, PSMA7, NIBAN2, SLX9, TGFB1I1, HASPIN, TALDO1, TFRC, S100A6, PHLDA2, ILK, HOXB2, PTDSS1, PPM1G, SLC35G6, PCED1B,
RAB34, TICAM1, BTN3A2, PTGES, RCC1L, AP1M2, RP13-128O4.3, BTN2A3P, LAMC1, RHOA, PDCD6, ELL2, MCRIP2P1, HMGN1P2, CSRP1, MRPS24, MCAT, COL4A5, TNC, CENPB, ACSF2, SPC24, BCL2L12, ZBTB7B, DAPK3

Transcription factor: HHEX (hematopoietically expressed homeobox)
